# pituitary adenoma 1

Organism: Xenopus laevis
Source: Alliance of Genome Resources disease annotations
Evidence codes: IEA electronic annotation

A pituitary adenoma characterized by different types of familial or sporadic pituitary adenomas that has material basis in heterozygous mutation in AIP on chromosome 11q13.2.

Associated genes (1):
- aip.L (aryl hydrocarbon receptor interacting protein L homeolog): implicated via orthology, IEA based on AIP (Hsa)

Identifier: DOID:0112009
Synonyms: AIP-RELATED DISORDERS; PITA1; pituitary adenoma 1, multiple types
Parent terms: is a pituitary adenoma
